Hereditary Connective Tissue Disorder
Homo sapiens, Enrichr library DisGeNET

Set type: genes associated with a disease
Resource: https://www.disgenet.org

Genes (11):
COL1A1, COL1A2, COL5A1, CSF2, FBN1, FBN2, LAMC2, LOX, MMRN1, SCD, SLC39A13
